Organism: Mus musculus
Source: MSigDB 2026.2.Mm, GO biological process

Members (40):
- Cdnf (cerebral dopamine neurotrophic factor)
- Csnk1d (casein kinase 1, delta)
- Ctnnb1 (catenin beta 1)
- Cxcl12 (C-X-C motif chemokine ligand 12)
- Dkk1 (dickkopf WNT signaling pathway inhibitor 1)
- Dmrta2 (doublesex and mab-3 related transcription factor like family A2)
- Dvl3 (dishevelled segment polarity protein 3)
- En1 (engrailed 1)
- En2 (engrailed 2)
- Fgf8 (fibroblast growth factor 8)
- Fmc1 (formation of mitochondrial complex V assembly factor 1)
- Foxa2 (forkhead box A2)
- Gsk3b (glycogen synthase kinase 3 beta)
- Hif1a (hypoxia inducible factor 1, alpha subunit)
- Htr7 (5-hydroxytryptamine (serotonin) receptor 7)
- Lmx1a (LIM homeobox transcription factor 1 alpha)
- Lmx1b (LIM homeobox transcription factor 1 beta)
- Lrp6 (low density lipoprotein receptor-related protein 6)
- Nr4a2 (nuclear receptor subfamily 4, group A, member 2)
- Otx2 (orthodenticle homeobox 2)
- Pax2 (paired box 2)
- Pax5 (paired box 5)
- Phox2b (paired-like homeobox 2b)
- Pitx3 (paired-like homeodomain transcription factor 3)
- Rac1 (Rac family small GTPase 1)
- Rspo2 (R-spondin 2)
- Ryk (receptor-like tyrosine kinase)
- Sfrp1 (secreted frizzled-related protein 1)
- Sfrp2 (secreted frizzled-related protein 2)
- Shh (sonic hedgehog signaling molecule)
- Tiam1 (T cell lymphoma invasion and metastasis 1)
- Tshr (thyroid stimulating hormone receptor)
- Vegfa (vascular endothelial growth factor A)
- Vegfd (vascular endothelial growth factor D)
- Wnt1 (WNT family member 1)
- Wnt2 (WNT family member 2)
- Wnt3 (WNT family member 3)
- Wnt3a (WNT family member 3A)
- Wnt5a (WNT family member 5A)
- Wnt9b (WNT family member 9B)

Set: GOBP_DOPAMINERGIC_NEURON_DIFFERENTIATION
dopaminergic neuron differentiation
Exact source: GO:0071542
